Organism: Homo sapiens
Source: Gene Ontology annotations
Aspect: biological process
Evidence codes: IDA direct assay; IEA electronic annotation; IMP mutant phenotype; TAS traceable author statement

Genes annotated directly (19):
- DNM3OS (DNM3 opposite strand/antisense RNA): involved in, IDA (has input RNAcentral:URS00000CF1D2_9606; occurs in prostate stromal cell; part of cellular response to transforming growth factor beta stimulus) PMID:31694982; IDA (has input RNAcentral:URS000024463E_9606; occurs in prostate stromal cell; part of cellular response to transforming growth factor beta stimulus) PMID:31694982; IDA (has input RNAcentral:URS00002F4D78_9606; occurs in prostate stromal cell; part of cellular response to transforming growth factor beta stimulus) PMID:31694982
- ELAVL1 (ELAV like RNA binding protein 1): involved in, IEA
- GAS5 (growth arrest specific 5): involved in, IDA (has input RNAcentral:URS00000DF6D0_9606; part of cellular response to low-density lipoprotein particle stimulus) PMID:31545249; IDA (occurs in macrophage) PMID:33128668
- Homo sapiens (human) novel transcript, antisense to SUPT6H: involved in, IDA (has input RNAcentral:URS00000B7E30_9606) PMID:31525642
- HOTAIR (HOX transcript antisense RNA): involved in, IDA PMID:30720199; IMP PMID:33102210
- HOTTIP (HOXA distal transcript antisense RNA): involved in, IDA (has input RNAcentral:URS000075EBEF_9606; part of positive regulation of miRNA catabolic process; occurs in macrophage) PMID:31002141
- KCNQ1OT1 (KCNQ1 opposite strand/antisense transcript 1): involved in, IMP (has input RNAcentral:URS00002C11C3_9606; causally upstream of positive regulation of BMP signaling pathway; occurs in mesenchymal stem cell of the bone marrow) PMID:30703347; IDA (has input RNAcentral:URS00003CF1AD_9606; occurs in mesenchymal stem cell of the bone marrow; part of positive regulation of osteoblast differentiation) PMID:32271402
- LINC00115 (long independently transcribed non-coding RNA 115): involved in, IDA PMID:34643030; IDA PMID:34697900
- MALAT1 (metastasis associated lung adenocarcinoma transcript 1): involved in, IDA (has input RNAcentral:URS00002620A7_9606) PMID:31168355
- MIAT (myocardial infarction associated transcript): involved in, IDA (has input RNAcentral:URS0000355E82_9606) PMID:34454184
- NEAT1 (nuclear paraspeckle assembly transcript 1): involved in, IDA (has input RNAcentral:URS0000394A9E_9606) PMID:28379604
- OIP5-AS1 (OIP5 antisense RNA 1): involved in, TAS PMID:31048766
- PRAL (p53 regulation associated lncRNA): involved in, IMP (has input RNAcentral:URS000075D16F_9606; causally upstream of positive regulation of BMP signaling pathway) PMID:29944867
- PTENP1-AS (PTENP1 antisense RNA): involved in, IDA PMID:23435381
- PVT1 (Pvt1 oncogene): involved in, IDA (has input RNAcentral:URS00006A0932_9606) PMID:28258379
- SMAD5-AS1 (SMAD5 antisense RNA 1): involved in, IDA (has input RNAcentral:URS00005B3525_9606; occurs in nasopharynx; part of positive regulation of BMP signaling pathway) PMID:31921616
- STAU1 (staufen double-stranded RNA binding protein 1): involved in, TAS PMID:31048766
- TUSC8 (tumor suppressor candidate 8): involved in, IDA (has input RNAcentral:URS000075CB24_9606) PMID:32039833
- XIST (X inactive specific transcript): involved in, IDA (has input RNAcentral:URS00004176D4_9606; occurs in stomach) PMID:29053187

GO term: lncRNA-mediated post-transcriptional gene silencing
A post-transcriptional gene silencing pathway in which regulatory long noncoding RNAs (lncRNAs) elicit silencing of specific target genes, often miRNAs or mRNAs.
Identifier: GO:0000512
Parent terms: is a regulatory ncRNA-mediated post-transcriptional gene silencing
